Angiopoietin-related protein 3 (ANGPTL3)
Therapeutic Target Database, successful target

Gene: ANGPTL3
Synonyms: UNQ153/PRO179; Angiopoietin-like protein 3; Angiopoietin-5; ANGPT5; ANG-5
Class: Fibrinogen protein
Function: Acts in part as a hepatokine that is involved in regulation of lipid and glucose metabolism. Proposed to play a role in the trafficking of energy substrates to either storage or oxidative tissues in response to food intake (By similarity). Has a stimulatory effect on plasma triglycerides (TG), which is achieved by suppressing plasma TG clearance via inhibition of LPL activity. The inhibition of LPL activity appears to be an indirect mechanism involving recruitment of proprotein convertases PCSK6 and FURIN to LPL leading to cleavage and dissociation of LPL from the cell surface; the function does not require ANGPTL3 proteolytic cleavage but seems to be mediated by the N-terminal domain, and is not inhibited by GPIHBP1. Can inhibit endothelial lipase, causing increased plasma levels of high density lipoprotein (HDL) cholesterol and phospholipids. Can bind to adipocytes to activate lipolysis, releasing free fatty acids and glycerol. Suppresses LPL specifically in oxidative tissues which is required to route very low density lipoprotein (VLDL)-TG to white adipose tissue (WAT) for storage in response to food; the function may involve cooperation with circulating, liver-derived ANGPTL8 and ANGPTL4 expression in WAT (By similarity). Contributes to lower plasma levels of low density lipoprotein (LDL)-cholesterol by a mechanism that is independent of the canonical pathway implicating APOE and LDLR. May stimulate hypothalamic LPL activity (By similarity).

Drugs by highest clinical status
Approved: Evinacumab (inhibitor)
Phase 2: AKCEA-ANGPTL3-LRX (inhibitor); LNA043
